Gene list: HYPOTHALAMUS (part 2 of 2)
Species: Homo sapiens
Database: Enrichr library TISSUES Experimental 2025
Set type: genes or proteins expressed in a tissue or cell type
Resource: https://tissues.jensenlab.org/Search

Genes, continued:
NDUFAF4, NDUFAF6, NDUFAF7, NDUFAF8, NDUFB1, NDUFB10, NDUFB11, NDUFB2, NDUFB5, NDUFB8, NDUFB9, NDUFC1, NDUFC2, NDUFS2, NDUFS5, NDUFS6, NDUFV1, NDUFV2, NECAB2, NECTIN3, NEDD4L, NEDD8, NEFH, NEFM, NEGR1,
NEIL2, NEK1, NEK11, NEK4, NEK6, NEK7, NELFCD, NELL2, NEMF, NENF, NEO1, NETO1, NEURL1B, NEUROD6, NF1, NFAT5, NFATC3, NFE2L1, NFIA, NFIB, NFIL3, NFIX, NFKB1, NFKBIA, NFX1,
NFXL1, NGDN, NGEF, NGRN, NHEJ1, NHERF2, NHLRC2, NHLRC3, NHP2, NHSL1, NIBAN1, NICN1, NIP7, NIPA1, NIPBL, NISCH, NIT2, NKAIN2, NKIRAS1, NLGN3, NLK, NLN, NLRP1, NLRP2B, NMD3,
NME1, NME2, NME5, NME7, NMNAT2, NMRAL1, NMT1, NMT2, NNT, NOC3L, NOL10, NOL4, NOL8, NONO, NOP10, NOP14, NOP16, NOP53, NOP58, NPAS2, NPAS3, NPAT, NPC1, NPM1, NPM2,
NPPC, NPTN, NPTX1, NPY, NPY2R, NQO1, NR1D1, NR1D2, NR2C1, NR3C2, NRBF2, NRBP1, NRCAM, NRG3, NRIP1, NRN1, NRP1, NRP2, NRSN1, NRXN3, NSA2, NSD2, NSD3, NSDHL, NSF,
NSG1, NSG2, NSMAF, NSMCE1, NSUN2, NSUN6, NT5DC3, NTPCR, NTRK2, NUB1, NUDC, NUDCD2, NUDCD3, NUDT10, NUDT16, NUDT2, NUDT21, NUDT5, NUFIP2, NUMA1, NUP107, NUP205, NUP210L, NUP214, NUP42,
NUP54, NUP98, NUS1, NXPE3, NXPH1, NYAP1, OARD1, OAT, OAZ1, OBI1, OCIAD1, OCIAD2, OCRL, ODF2, ODF2L, ODR4, OFD1, OGDH, OGFOD1, OGFRL1, OGN, OLA1, OLFM3, OLFML3, OLIG1,
OLR1, OMA1, OMG, OPALIN, OPHN1, OR6F1, ORC3, ORMDL1, ORMDL3, OSBPL1A, OSBPL9, OSER1, OSGEP, OSGIN2, OSMR, OSTF1, OSTM1, OTUD5, OTUD7B, OVOL3, OXSR1, P4HTM, PABIR1, PABIR2, PABPC1,
PABPC3, PACC1, PADI2, PAFAH1B1, PAFAH1B2, PAIP2, PAK1IP1, PALM3, PALMD, PALS1, PALS2, PANX1, PAPOLG, PAPSS1, PAQR6, PAQR7, PAQR8, PARG, PARK7, PARM1, PARN, PARP1, PARP14, PARP3, PARP6,
PARVA, PATL1, PAWR, PBDC1, PBRM1, PCBD1, PCBP1, PCCA, PCDH1, PCDH17, PCDH7, PCDHA4, PCDHGC4, PCGF5, PCID2, PCLO, PCMT1, PCMTD1, PCNP, PCNX1, PCNX2, PCP4, PCSK1N, PCSK2, PCSK7,
PCYOX1, PCYOX1L, PCYT2, PDCD2, PDCD6IP, PDCD7, PDCL, PDE1A, PDE1B, PDE1C, PDE4A, PDE4D, PDE4DIP, PDE7B, PDHB, PDK2, PDK3, PDK4, PDS5B, PDXP, PDYN, PDZD11, PDZD9, PEA15, PEAK1,
PEBP1, PEG10, PES1, PEX10, PEX11A, PEX19, PEX3, PEX5L, PFDN1, PFDN2, PFDN5, PFKFB2, PFKFB3, PFKM, PFKP, PFN2, PGAP1, PGK1, PGM2L1, PGM3, PGRMC1, PHACTR2, PHACTR3, PHAX, PHB2,
PHC2, PHC3, PHF10, PHF14, PHF20L1, PHF21A, PHF24, PHF3, PHF5A, PHKG2, PHLDA1, PHLPP2, PHTF1, PI4KA, PIAS1, PIAS2, PIBF1, PIGC, PIGS, PIGX, PIK3AP1, PIK3C3, PIK3R2, PIK3R3, PIK3R4,
PIM3, PINK1, PIP4K2A, PIP4P2, PIP5K1B, PIR, PITPNA, PITPNB, PITPNM3, PJA2, PKIA, PKM, PLAA, PLAAT3, PLBD1, PLBD2, PLCG1, PLCL2, PLCXD3, PLEK, PLEKHA1, PLEKHA2, PLEKHA4, PLEKHA6, PLEKHB1,
PLEKHB2, PLEKHH1, PLEKHO1, PLGRKT, PLK2, PLP1, PLPP3, PLPPR3, PLRG1, PLS3, PLSCR1, PLTP, PLXDC2, PLXNC1, PMCH, PMM2, PMP2, PMP22, PNMA1, PNMA2, PNMA3, PNMA5, PNMA8A, PNMA8B, PNPLA8,
PNRC2, PODXL2, POGZ, POLE4, POLI, POLR1E, POLR1F, POLR2L, POLR3C, POLR3F, POLR3GL, POMK, POMP, PON2, POP7, PP2D1, PPA1, PPDPF, PPFIA2, PPFIBP1, PPIA, PPIB, PPIP5K1, PPIP5K2, PPL,
PPM1E, PPM1L, PPP1CC, PPP1R10, PPP1R12B, PPP1R15A, PPP1R15B, PPP1R18, PPP1R1A, PPP1R2, PPP1R21, PPP1R9A, PPP2CA, PPP2CB, PPP2R1A, PPP2R2A, PPP2R2C, PPP2R2D, PPP2R3C, PPP3CB, PPP3CC, PPP3R1, PPP4R2, PPP4R4, PPP5C,
PPP6R2, PPT1, PPTC7, PPWD1, PRAM1, PRCP, PRDM2, PRDM5, PRDX1, PRDX2, PRDX3, PRDX5, PREB, PRELID3B, PREPL, PREX2, PRG2, PRICKLE4, PRKAA1, PRKACB, PRKAG2, PRKAR1A, PRKCE, PRKCG, PRKCZ,
PRKD3, PRKDC, PRKN, PROCR, PRP4K, PRPF18, PRPF31, PRPS2, PRR13, PRR14L, PRRT1, PRRX1, PSMA1, PSMA4, PSMA6, PSMB1, PSMB2, PSMB3, PSMB4, PSMB5, PSMB6, PSMB7, PSMC1, PSMC2, PSMC3IP,
PSMC5, PSMC6, PSMD1, PSMD10, PSMD14, PSMD2, PSMD4, PSMD5, PSMD8, PSME3, PSMG4, PSPC1, PSPH, PTBP1, PTBP3, PTDSS1, PTEN, PTGDS, PTGES3, PTGR2, PTK2, PTK2B, PTMA, PTMS, PTN,
PTP4A2, PTPN2, PTPN23, PTPN4, PTPN5, PTPRC, PTPRE, PTPRG, PTPRR, PTPRS, PTPRT, PTPRZ1, PTTG1IP, PUF60, PUM1, PUM3, PURB, PUS3, PVR, PXK, PYCR2, PYGL, PYROXD1, PYURF, QDPR,
QKI, QSER1, QTMAN, RAB10, RAB11A, RAB11FIP2, RAB11FIP3, RAB11FIP4, RAB12, RAB13, RAB15, RAB18, RAB1A, RAB21, RAB22A, RAB23, RAB24, RAB27B, RAB30, RAB31, RAB39B, RAB3B, RAB3C, RAB3GAP1, RAB3IP,
RAB40B, RAB43, RAB5B, RAB5IF, RAB6A, RAB6B, RAB6C, RAB8B, RAB9B, RABEP1, RACK1, RAD21, RAD50, RAD51C, RAI14, RALA, RALGAPA1, RALGAPB, RAN, RANBP2, RANBP3, RANBP3L, RAP1GDS1, RAP2B, RAP2C,
RAPGEF1, RAPGEF4, RAPGEF5, RAPH1, RARS1, RASA3, RASD1, RASGEF1B, RASGRF1, RASGRF2, RASGRP1, RASSF2, RASSF8, RB1, RBAK-RBAKDN, RBBP5, RBBP6, RBBP7, RBFOX1, RBFOX2, RBM12, RBM18, RBM28, RBM33, RBM39,
RBM41, RBM48, RBP7, RBSN, RC3H2, RCAN2, RCAN3, RDH14, REC114, REEP1, REEP5, REG4, REL, RELCH, RELL1, REPS2, RESF1, REST, REV3L, REXO4, RFX3, RFX4, RGMB, RGS5, RGS7BP,
RHBDL2, RHOA, RHOB, RHOBTB2, RHOU, RIC3, RIC8B, RILPL2, RIMKLB, RIMS3, RIOK1, RIPK1, RIPOR2, RLF, RLIM, RMDN1, RMND1, RMND5A, RMP64, RNASE1, RNASEK, RND1, RND3, RNF11, RNF113A,
RNF13, RNF130, RNF14, RNF145, RNF146, RNF150, RNF157, RNF168, RNF169, RNF180, RNF181, RNF187, RNF19A, RNF19B, RNF20, RNF208, RNF214, RNF216, RNF220, RNF40, RNF41, RNF8, RNGTT, RNPS1, ROBO2,
ROCK2, RORB, RP9, RPAP3, RPF1, RPL10A, RPL11, RPL12, RPL13A, RPL14, RPL18, RPL18A, RPL19, RPL22, RPL22L1, RPL23, RPL26, RPL27, RPL27A, RPL29, RPL30, RPL31, RPL32, RPL34, RPL35,
RPL35A, RPL36, RPL36A, RPL36AL, RPL37, RPL37A, RPL38, RPL39, RPL4, RPL5, RPL6, RPL7, RPL7A, RPL7L1, RPL8, RPL9, RPLP0, RPLP2, RPP38, RPRD1A, RPRML, RPS11, RPS12, RPS13, RPS14,
RPS15, RPS15A, RPS18, RPS2, RPS21, RPS23, RPS24, RPS25, RPS27, RPS27A, RPS27L, RPS28, RPS29, RPS3, RPS3A, RPS4X, RPS5, RPS6, RPS6KA3, RPS6KA5, RPS6KB1, RPS6KC1, RPS7, RPS9, RPSA,
RRAGA, RRAGB, RRAGD, RRM2B, RRP36, RSBN1L, RSF1, RSPH10B, RSPH3, RSPO3, RSPRY1, RSRC1, RSU1, RTCB, RTF2, RTL5, RTL6, RTL8A, RTL8C, RTN1, RTN3, RTN4, RUBCN, RUFY2, RUNDC3A,
RUNDC3B, RUNX1T1, RUSC1, RUVBL1, RUVBL2, RWDD1, RWDD3, RYR2, S100A10, S100A12, S100A13, S100A5, S100A6, S100A8, S100A9, S100B, S100PBP, S1PR1, S1PR5, SALL1, SAMD12, SAMD15, SAMD4A, SAMD8, SAMHD1,
SAMTOR, SAP18, SAP30, SARAF, SARS1, SASH1, SAT2, SATB2, SCAF4, SCAI, SCAPER, SCARA3, SCD, SCD5, SCFD2, SCG2, SCG5, SCGB1D1, SCIN, SCN2A, SCN2B, SCN8A, SCO1, SCOC, SCRG1,
SCRN1, SDAD1, SDC4, SDCBP, SDCCAG8, SDE2, SDF2, SDHA, SDHAF2, SEC11A, SEC11C, SEC13, SEC23B, SEC61A2, SEC61G, SEC62, SELE, SELENOF, SELENOH, SELENOI, SELENOT, SELENOW, SEMA4C, SEMA6D, SENP2,
SENP5, SEPTIN2, SEPTIN3, SEPTIN4, SEPTIN6, SEPTIN7, SEPTIN8, SERF1A, SERF2, SERINC1, SERINC3, SERPINA1, SERPINB1, SERPINB6, SERPINE2, SERPINI1, SERTM1, SESN3, SESTD1, SET, SETD7, SETX, SEZ6L2, SF3B1, SF3B2,
SFRP1, SFRP2, SFT2D2, SFTPA2, SFXN1, SGCB, SGK1, SGTB, SH3BGRL, SH3GL2, SH3KBP1, SH3PXD2A, SH3RF1, SHC3, SHISA9, SHTN1, SIAE, SIGMAR1, SIK2, SIL1, SIN3A, SIRAL1, SIRAL2, SIRT2, SKAP2,
SKIL, SKP1, SLC12A2, SLC12A5, SLC13A4, SLC16A1, SLC17A6, SLC17A7, SLC19A1, SLC1A2, SLC1A3, SLC20A2, SLC22A15, SLC25A18, SLC25A2, SLC25A25, SLC25A27, SLC25A3, SLC25A32, SLC25A40, SLC25A46, SLC25A5, SLC25A6, SLC2A12, SLC2A13,
SLC2A5, SLC30A4, SLC35B4, SLC35E1, SLC35F1, SLC36A4, SLC38A1, SLC39A10, SLC39A12, SLC39A14, SLC39A7, SLC44A2, SLC4A10, SLC4A7, SLC4A8, SLC5A3, SLC60A1, SLC6A1, SLC6A17, SLC71A1, SLC7A14, SLC7A6OS, SLC8A1, SLC8A2, SLC8A3,
SLC9D1, SLCO1A2, SLCO2B1, SLFN5, SLIRP, SLITRK1, SLITRK2, SLITRK4, SLK, SLMAP, SLU7, SMAD1, SMAD9, SMAP1, SMARCA1, SMARCB1, SMARCC1, SMARCD3, SMC3, SMC5, SMC6, SMG6, SMG7, SMIM14, SMIM15,
SMIM19, SMIM20, SMIM43, SMNDC1, SMU1, SMURF2, SNAP23, SNAP25, SNAP47, SNAP91, SNAPC3, SNCA, SNIP1, SNN, SNRNP35, SNRNP40, SNRNP70, SNRPD3, SNRPE, SNTB1, SNTG1, SNU13, SNW1, SNX10, SNX12,
SNX13, SNX14, SNX18, SNX3, SNX30, SOAT1, SOCS5, SOD1, SORBS2, SORL1, SORT1, SOSTDC1, SOX2, SOX5, SP100, SPARC, SPARCL1, SPATA13, SPATA33, SPATA6, SPATA9, SPATS2, SPCS1, SPDL1, SPECC1,
SPHKAP, SPIDR, SPINT2, SPIRE1, SPOCK1, SPOCK2, SPOUT1, SPRYD7, SPTAN1, SPTBN1, SPTBN2, SPTLC2, SPTY2D1, SRGAP2, SRGN, SRI, SRP14, SRP9, SRPK1, SRPRB, SRRM2, SRSF1, SRSF3, SRSF5, SRSF9,
SS18, SSBP3, SSH2, SSR3, SST, SSTR2, SSX2IP, ST13, ST3GAL3, ST3GAL4, ST6GAL2, ST6GALNAC5, ST6GALNAC6, ST8SIA3, ST8SIA4, ST8SIA5, STARD13, STARD7, STAU1, STIM1, STIM2, STK11, STK24, STK25, STK33,
STK38L, STK4, STMN2, STMN3, STMN4, STOML2, STOX2, STRBP, STRIP1, STRN, STRN3, STS, STT3A, STT3B, STX12, STX16, STX1A, STX1B, STX4, STXBP1, STXBP5, STXBP5L, STXBP6, SUB1, SUCLG1,
SUCLG2, SULF1, SULF2, SULT4A1, SUMO1, SUN2, SUPT3H, SUPT4H1, SUPT6H, SURF2, SURF4, SURF6, SUSD1, SV2A, SVBP, SVIL, SVOP, SWAP70, SYAP1, SYNGR2, SYNGR3, SYNJ2BP, SYNM, SYNPO2, SYNPR,
SYNRG, SYS1, SYT1, SYT16, SYT4, SYT5, SYTL4, TAB3, TAC4, TACC1, TADA1, TADA2B, TAF1, TAF10, TAF12, TAF13, TAF3, TAF9B, TAFA1, TAFA2, TAFA5, TAGLN2, TAGLN3, TALDO1, TANC2,
TASOR2, TATDN3, TAX1BP1, TBC1D1, TBC1D15, TBC1D9B, TBCA, TBCB, TBCEL, TBR1, TBXAS1, TCEA1, TCEAL2, TCEAL4, TCEAL6, TCEAL7, TCEAL8, TCF25, TCIM, TCN2, TCP11L1, TCP11L2, TCTA, TDRD3, TDRD7,
TDRKH, TECPR2, TECR, TEF, TENM1, TENM2, TENM3, TERF2IP, TESPA1, TEX2, TEX35, TF, TFAM, TFB1M, TFCP2, TFG, TFIP11, TFPI2, TFPT, TFRC, TGFB1, TGFB2, TGFB3, TGFBR1, TGOLN2,
THAP5, THBS1, THBS4, THOC5, THRAP3, THRB, THUMPD1, THUMPD3, THY1, THYN1, TIMCC, TIMM10, TIMM10B, TIMM8A, TIMM8B, TIMMDC1, TIPARP, TIPRL, TJP1, TKT, TLCD2, TM2D3, TM6SF1, TM7SF3, TM9SF2,
TMA16, TMA7, TMBIM1, TMBIM6, TMCC1, TMED10, TMED2, TMED8, TMEM101, TMEM106B, TMEM106C, TMEM11, TMEM127, TMEM130, TMEM132B, TMEM14A, TMEM14B, TMEM14C, TMEM167A, TMEM167B, TMEM181, TMEM192, TMEM205, TMEM208, TMEM230,
TMEM232, TMEM245, TMEM254, TMEM256, TMEM258, TMEM268, TMEM41B, TMEM42, TMEM47, TMEM50A, TMEM59, TMEM59L, TMEM65, TMEM9, TMEM9B, TMOD2, TMOD3, TMPO, TMSB10, TMSB4X, TMT1A, TMX1, TNFRSF21, TNFSF10, TNKS2,
TNR, TNRC6B, TNRC6C, TOB1, TOB2, TOM1, TOM1L2, TOMM20, TOMM22, TOMM5, TOMM6, TOMM7, TOMM70, TOPBP1, TOPORS, TOR1A, TP53I11, TP53INP2, TPI1, TPM3, TPP2, TPPP3, TPRG1L, TPST1, TPT1,
TRA2A, TRAF3, TRAFD1, TRAK1, TRAP1, TRAPPC1, TRAPPC10, TRAPPC11, TRAPPC13, TRAPPC5, TRAPPC6B, TRAPPC9, TRIM2, TRIM22, TRIM23, TRIM37, TRIM41, TRIO, TRIP11, TRIP12, TRIP4, TRIQK, TRIR, TRMO, TRMT10C,
TRMT112, TRMT6, TRNT1, TRPC4AP, TRPM3, TRPM7, TRPS1, TSC22D1, TSC22D3, TSLIG3A, TSLIG3B, TSPAN13, TSPAN3, TSPAN6, TSPAN7, TSPYL1, TSPYL4, TSR1, TSR2, TTBK2, TTC17, TTC19, TTC21B, TTC3, TTC33,
TTC4, TTC5, TTC7B, TTL, TTLL10, TTR, TTYH2, TUBA1A, TUBA1B, TUBA1C, TUBA4A, TUBB2A, TUBB2B, TUBB4A, TUBB4B, TUBG2, TUBGCP2, TUFM, TULP4, TUSC3, TUT4, TUT7, TWF1, TWNK, TXLNA,
TXLNG, TXNDC12, TXNDC16, TXNDC5, TXNIP, TXNL1, TXNL4A, TYW2, U2AF1, U2SURP, UACA, UBA1, UBA2, UBA5, UBA52, UBB, UBC, UBE2D3, UBE2D4, UBE2E1, UBE2E3, UBE2H, UBE2J1, UBE2K, UBE2Q1,
UBE2QL1, UBE2R2, UBE2W, UBE3B, UBE3C, UBE4A, UBFD1, UBL3, UBL5, UBLCP1, UBQLN4, UBR4, UBR5, UBTD2, UBTF, UBXN7, UCHL1, UCHL5, UCK1, UCK2, UEVLD, UFC1, UFL1, UGDH, UGP2,
UHRF2, UIMC1, UNC119B, UNC13C, UNC5C, UPF2, UPF3B, UQCC1, UQCC2, UQCC5, UQCR10, UQCRB, UQCRC1, UQCRFS1, UQCRH, UQCRQ, URGCP, URI1, USF1, USF2, USF3, USP11, USP15, USP21, USP24,
USP28, USP32, USP39, USP47, USP48, USP53, USP54, USP8, UTP3, UTRN, VAMP1, VAMP2, VAMP3, VAMP8, VAPA, VAT1, VBP1, VCAN, VCF2, VCL, VCPIP1, VDAC3, VEGFB, VEZT, VHL,
VIM, VLDLR, VMA21, VMA22, VOPP1, VPS13A, VPS13B, VPS13D, VPS26A, VPS26C, VPS29, VPS33A, VPS35, VPS41, VPS45, VPS4A, VPS50, VPS53, VPS8, VRK1, VSIG4, VSNL1, VSTM2A, VSTM2L, VWA5A,
VWA8, VXN, WAPL, WASF3, WASHC5, WASL, WBP2, WBP4, WDFY3, WDR20, WDR3, WDR35, WDR37, WDR43, WDR44, WDR45B, WDR47, WDR49, WDR7, WDR70, WDR75, WDR82, WIPI2, WNK4, WNT3A,
WRNIP1, WSB1, WSB2, WSCD2, WWTR1, XBP1, XIAP, XKR4, XPA, XPNPEP3, XPR1, XRCC6, XRN2, XTBD1, YAP1, YARS1, YARS2, YBX1, YIPF4, YKT6, YPEL2, YPEL3, YPEL4, YPEL5, YWHAB,
YWHAE, YWHAG, YWHAH, YWHAQ, YWHAZ, ZBED11, ZBTB1, ZBTB10, ZBTB11, ZBTB14, ZBTB16, ZBTB33, ZBTB35, ZBTB38, ZBTB41, ZBTB43, ZBTB47, ZBTB7A, ZC3H11A, ZC3H13, ZC3H14, ZC3H18, ZC3H8, ZC4H2, ZCCHC17,
ZCCHC2, ZCCHC24, ZCCHC3, ZCCHC7, ZCRB1, ZDHHC2, ZDHHC20, ZDHHC21, ZDHHC22, ZDHHC9, ZFAND2A, ZFAND5, ZFP1, ZFP28, ZFP62, ZFP69B, ZFP90, ZFP91, ZFX, ZFYVE21, ZFYVE9, ZHX3, ZIC1, ZKSCAN1, ZKSCAN8,
ZMAT2, ZMAT3, ZMAT4, ZMYND11, ZNF100, ZNF106, ZNF117, ZNF12, ZNF121, ZNF124, ZNF134, ZNF136, ZNF138, ZNF14, ZNF141, ZNF146, ZNF148, ZNF160, ZNF184, ZNF195, ZNF211, ZNF22, ZNF222, ZNF223, ZNF224,
ZNF226, ZNF227, ZNF23, ZNF233, ZNF248, ZNF25, ZNF254, ZNF256, ZNF260, ZNF263, ZNF267, ZNF280D, ZNF281, ZNF284, ZNF287, ZNF292, ZNF318, ZNF329, ZNF334, ZNF33A, ZNF34, ZNF347, ZNF354B, ZNF365, ZNF382,
ZNF391, ZNF394, ZNF398, ZNF407, ZNF418, ZNF420, ZNF429, ZNF43, ZNF430, ZNF436, ZNF439, ZNF441, ZNF445, ZNF454, ZNF460, ZNF480, ZNF483, ZNF484, ZNF490, ZNF506, ZNF510, ZNF514, ZNF518B, ZNF527, ZNF544,
ZNF555, ZNF559, ZNF568, ZNF570, ZNF573, ZNF577, ZNF580, ZNF583, ZNF586, ZNF608, ZNF610, ZNF611, ZNF616, ZNF622, ZNF623, ZNF627, ZNF638, ZNF639, ZNF644, ZNF649, ZNF652, ZNF655, ZNF664, ZNF667, ZNF675,
ZNF678, ZNF699, ZNF700, ZNF706, ZNF708, ZNF711, ZNF713, ZNF766, ZNF770, ZNF776, ZNF808, ZNF830, ZNF84, ZNF841, ZNF844, ZNF846, ZNF880, ZNF90, ZNF92, ZNHIT6, ZPR1, ZRSR2, ZSCAN18, ZSWIM6, ZSWIM7,
ZW10, ZYG11B, ZZZ3
